# regulation of protein polyubiquitination

Organism: Homo sapiens
Source: Harmonizome dataset GO Biological Process Annotations 2015
Set type: biological process

Any process that modulates the frequency, rate or extent of protein polyubiquitination. (Gene Ontology, GO_1902914)

Genes (8):
- BIRC2 (baculoviral IAP repeat containing 2)
- OTUB1 (OTU deubiquitinase, ubiquitin aldehyde binding 1)
- PARP10 (poly(ADP-ribose) polymerase family member 10)
- PRKN (parkin RBR E3 ubiquitin protein ligase)
- SASH1 (SAM and SH3 domain containing 1)
- TRIP12 (thyroid hormone receptor interactor 12)
- UBR5 (ubiquitin protein ligase E3 component n-recognin 5)
- XIAP (X-linked inhibitor of apoptosis)

Link: http://amigo.geneontology.org/amigo/term/GO:1902914
